Gene list: MET Activates RAS Signaling R-HSA-8851805
Species: Homo sapiens
Database: Enrichr library Reactome 2022
Set type: genes taking part in a curated pathway
Resource: https://reactome.org/download-data

Genes (9):
GRB2, HRAS, MUC20, NRAS, RANBP10, RANBP9, RNMT, SHC1, SOS1
